Organism: Xenopus tropicalis
Source: Gene Ontology annotations
Aspect: biological process
Evidence codes: IBA biological aspect of ancestor

Genes annotated directly: involved in, IBA (8):
LOC100486900, ppp1r3a, ppp1r3b, ppp1r3c, ppp1r3c.2, ppp1r3d, ppp1r3e, ppp1r3g

Further genes annotated to more specific terms (4):
inpp5k, LOC105945990, LOC105947407, pask

GO term: regulation of glycogen biosynthetic process
Any process that modulates the frequency, rate or extent of the chemical reactions and pathways resulting in the formation of glycogen.
Identifier: GO:0005979
Synonyms: regulation of glycogen anabolism; regulation of glycogen biosynthesis; regulation of glycogen formation; regulation of glycogen synthesis
Parent terms: is a regulation of glucan biosynthetic process; is a regulation of glycogen metabolic process
Regulates: regulates glycogen biosynthetic process
Child terms with annotated genes: negative regulation of glycogen biosynthetic process (2); positive regulation of glycogen biosynthetic process (2)
